# abnormal susceptibility to fungal infection

Organism: Mus musculus
Source: Mouse Genome Informatics, Mammalian Phenotype annotations of single-gene genotypes

a change in the likelihood that an organism will develop ill effects from a fungal infection or from components of or toxins produced by a fungi

Genes whose perturbation gives this phenotype (1):
- Clec4n (C-type lectin domain family 4, member n): Clec4n<tm1.2Mgne>/Clec4n<tm1.2Mgne> PMID:24343653

Further genes annotated to more specific terms (30):
- Aire (autoimmune regulator)
- Akna (AT-hook transcription factor)
- Camp (cathelicidin antimicrobial peptide)
- Card9 (caspase recruitment domain family, member 9)
- Ccr1 (C-C motif chemokine receptor 1)
- Ccr4 (C-C motif chemokine receptor 4)
- Ccr5 (C-C motif chemokine receptor 5)
- Cebpb (CCAAT/enhancer binding protein beta)
- Cers3 (ceramide synthase 3)
- Clec4e (C-type lectin domain family 4, member e)
- Clec7a (C-type lectin domain family 7, member a)
- Csf2 (colony stimulating factor 2 (granulocyte-macrophage))
- Cxcr2 (C-X-C motif chemokine receptor 2)
- Defb3 (defensin beta 3)
- Fibcd1 (fibrinogen C domain containing 1)
- Fut2 (fucosyltransferase 2)
- Git2 (GIT ArfGAP 2)
- Gpr34 (G protein-coupled receptor 34)
- Il22 (interleukin 22)
- Il34 (interleukin 34)
- Il6 (interleukin 6)
- Jdp2 (Jun dimerization protein 2)
- Lyst (lysosomal trafficking regulator)
- Mpo (myeloperoxidase)
- Ncf2 (neutrophil cytosolic factor 2)
- Plau (plasminogen activator, urokinase)
- Psme3 (proteaseome (prosome, macropain) activator subunit 3 (PA28 gamma, Ki))
- Ptx3 (pentraxin related gene)
- S100a9 (S100 calcium binding protein A9 (calgranulin B))
- Tnf (tumor necrosis factor)

Identifier: MP:0020183
Synonyms: altered susceptibility to fungal infection
Parent terms: is a abnormal susceptibility to infection
Child terms with annotated genes: decreased susceptibility to fungal infection (8); increased susceptibility to fungal infection (25)
